Set: translation initiation factor activity (GO:0003743)
Species: Caenorhabditis elegans
Database: WormEnrichr library GO Molecular Function GeneRIF
Set type: genes linked to the term through PubMed papers that mention both

Genes (11):
ced-3, rsks-1, eif-2A, eif-2beta, pek-1, sqrd-1, mel-26, eif-3.K, let-7, cif-1, iff-1
